Organism: Xenopus tropicalis
Source: Alliance of Genome Resources disease annotations
Evidence codes: IEA electronic annotation

Associated genes (1):
- hcfc1 (host cell factor C1): implicated via orthology, IEA based on HCFC1 (Hsa), Hcfc1 (Mmu)

Disease: methylmalonic acidemia and homocysteinemia cblX type
A methylmalonic acidemia characterized by onset in infancy of severely delayed psychomotor development, failure to thrive, intellectual disability, and intractable epilepsy that has material basis in hemizygous or homozygous mutation in the HCFC1 gene on chromosome Xq28.
Identifier: DOID:0111814
Synonyms: combined defect in adenosylcobalamin and methylcobalamin synthesis, type cblX; HCFC1-RELATED CONDITION; MAXCX; METHYLMALONIC ACIDEMIA WITH HOMOCYSTINURIA, TYPE CBLX; methylmalonic aciduria with homocystinuria, type cblX; MRX3
Parent terms: is a X-linked recessive disease; is a Methylmalonic Aciduria and Homocystinuria; is a X-Linked Intellectual Developmental Disorders
